Organism: Mus musculus
Source: Mouse Genome Informatics, Mammalian Phenotype annotations of single-gene genotypes

Genes whose perturbation gives this phenotype (10):
- Chmp2b (charged multivesicular body protein 2B): Chmp2b<tm1.1Hiok>/Chmp2b<+> PMID:34130995
- Csk (c-src tyrosine kinase): Csk<tm1Sia>/Csk<tm1Sia> PMID:8513497; Csk<tm2Sia>/Csk<tm2Sia> PMID:8513497
- Gpx1 (glutathione peroxidase 1): Gpx1<tm1Kola>/Gpx1<tm1Kola> PMID:14732290
- Grn (granulin): Grn<tm1.1Hiok>/Grn<+> PMID:34130995
- Gstz1 (glutathione transferase zeta 1 (maleylacetoacetate isomerase)): Gstz1<tm1Pgb>/Gstz1<tm1Pgb> PMID:15277241
- Kras (Kras proto-oncogene, GTPase): Kras<tm4.1Bbd>/Kras<tm4.1Bbd> PMID:25359213
- Pstpip2 (proline-serine-threonine phosphatase-interacting protein 2): Pstpip2<Lupo>/Pstpip2<Lupo> PMID:16397132; Pstpip2<m1Bcs>/Pstpip2<m1Bcs> PMID:22646813
- Tlr4 (toll-like receptor 4): Tlr4<lps-7Btlr>/Tlr4<lps-7Btlr>; Tlr4<lps-7Btlr>/Tlr4<+>; Tlr4<Lps-8Btlr>/Tlr4<Lps-8Btlr>; 1 more
- Ttn (titin): Ttn<shru>/Ttn<shru> PMID:15136139
- Vcp (valosin containing protein): Vcp<tm1.1Hiok>/Vcp<+> PMID:34130995

Phenotype: cellular necrosis
pathologic death of cells, usually from irreversible damage
Identifier: MP:0000316
Synonyms: necrotic cell; necrotic cells
Parent terms: is a abnormal cell death
